Organism: Homo sapiens
Source: DisGeNET, all sources
Class: Congenital Abnormality

Score 0.3 or more (1):
LNPK

Score 0.1 to 0.3 (350):
SPG11, ZFYVE26, FOXG1, NFIA, YWHAE, AP4B1, GBA2, PAFAH1B1, PAX6, SLC1A4, USP9X, ARFGEF2, POLR3A, NT5C2, DDHD2, ATP13A2, POLR3B, FA2H, CYP2U1, NADK2, WDR62, ACO2, ADAR, AHCY, AMPD2,
ASNS, RERE, ATP6V1A, KIF1A, BRAF, CDC42, CLCN4, CTNNA2, CTNNB1, DAG1, DARS1, DDX3X, DHCR7, DIAPH1, ATN1, DYRK1A, EFNB1, EIF2S3, EPRS1, FKTN, FGFR1, FGFR3, MTOR, GABRB1, GFER,
GLUL, GNAO1, GRIA3, GRIA4, GRIK2, GRIN1, GRIN2A, GRM7, HIC1, HNMT, HSD17B4, NDST1, IGF1R, KCNA1, KCNQ2, KIF2A, KIF5B, KIF5C, MDH2, MEF2C, KMT2A, ALDH6A1, MOCS1, MOCS2, NDUFA2,
NEUROD2, NFIX, NONO, OPHN1, SIX6, PAH, PCNT, CHMP1A, PDE6D, PDHA1, PIGA, PIGC, PIK3R2, PPP2CA, PPP2R1A, MAP2K2, PRPS1, PSAP, PTCH1, QARS1, RAC1, RARS1, RB1, DPF2, CLIP1,
SARS1, SCN2A, SCN3A, SGSH, ST3GAL3, SLC1A2, SLC6A8, SLC6A9, SMARCA4, SMARCB1, SMARCC2, SMARCE1, SON, SOX2, SOX4, SOX11, SPTAN1, SSR4, STIM1, CDKL5, STXBP1, TAF1, TAF2, TBCD, TBCE,
TCF4, TGFB1, TUBB2A, TYROBP, UBTF, SLC35A2, VARS1, EZR, WT1, PCGF2, ZNF148, MOGS, TUBA1A, AIMP2, TUSC3, ARID1A, TRRAP, PRSS12, CNTNAP1, CASK, CDK13, DCHS1, CRADD, SYNJ1, HERC2,
PIGQ, AIFM1, AP4M1, LARGE1, AIMP1, COPB2, ZNHIT3, LONP1, PLAA, MED23, TECR, POLR1C, FRMPD4, ZEB2, TECPR2, AP5Z1, ARNT2, AKT3, ATP6AP2, KATNB1, WARS2, TUBB3, RNASEH2A, POMT1, STAMBP,
EBP, STAG2, RAI1, KDM5B, MAGED2, CLP1, MAPRE2, WDR45, AP4S1, POLG2, MAN1B1, TREX1, PNKP, EXOSC8, RNF13, COG2, PUF60, RAB3GAP1, RAB18, KDM1A, TNIK, EMC1, POGZ, MAPK8IP3, RHOBTB2,
BICD2, WASHC4, ADNP, AP4E1, MACF1, PIGN, FRRS1L, RAB3GAP2, COG4, RTTN, SAMHD1, SIN3A, PARS2, AAR2, C2CD3, SETBP1, KIFBP, ZBTB20, PHGDH, FBXL4, SACS, RPS6KC1, AHDC1, SRPX2, HTRA2,
PCLO, DCPS, ANKRD11, GPSM2, PYCR2, GMPPB, POMT2, SLC25A24, PSAT1, SLC45A1, SEPSECS, IFT52, IER3IP1, CRBN, GLRX5, PIGP, CCDC174, RSRC1, SPG21, MBTPS2, ACTL6B, ZFR, TMCO1, TMEM106B, CC2D1A,
PIGG, NSUN2, RMND1, DARS2, LINS1, TRAPPC14, VPS53, ACER3, CHD7, OSGEP, CCDC88A, TBC1D23, ERMARD, VPS11, KLHL7, SMG9, DNAH7, WDR45B, FMN2, MRPS22, FERRY3, GJC2, ARID1B, KIDINS220, ARHGAP31,
HACE1, KCNT1, ZSWIM6, PRUNE1, ALX4, IFIH1, NSD1, MBOAT7, FKRP, CARS2, RNASEH2B, FAT4, ROGDI, NARS2, SLC25A22, SNIP1, FBXO31, CSPP1, UBA5, ZC3H14, PGAP1, EDC3, CEP290, TARS2, WDR26,
COASY, TSEN2, ASXL3, LMAN2L, TRIM8, MED25, TMEM47, TRAPPC9, ZRANB3, RNASEH2C, NKX6-2, GPT2, MFSD2A, WDR73, REPS1, DOCK7, GFM1, UBE3B, LYRM7, MTRFR, COG7, TBCK, TOE1, TRAPPC6B, EARS2,
METTL23, WDR81, TBC1D20, B3GALNT2, SIK1, CEP120, TMTC3, ARX, ASXL1, ARID2, IBA57, VWA3B, FLCN, BRAT1, ASPM, KANSL1, UNC80, ARSI, NEXMIF, KCNT2, TUBB2B, NHLRC2, CRPPA, RNU4ATAC, NPHP3-ACAD11

Score below 0.1, mostly text-mined (34):
- HTC2 (hypertrichosis 2 (generalized, congenital))
- L1CAM (L1 cell adhesion molecule)
- MECP2 (methyl-CpG binding protein 2)
- ACACA (acetyl-CoA carboxylase alpha)
- VPS51 (VPS51 subunit of GARP complex)
- GCH1 (GTP cyclohydrolase 1)
- HNRNPU (heterogeneous nuclear ribonucleoprotein U)
- NEFL (neurofilament light chain)
- PRKN (parkin RBR E3 ubiquitin protein ligase)
- ITSN1 (intersectin 1)
- SLC6A3 (solute carrier family 6 member 3)
- SPAST (spastin)
- ZEB1 (zinc finger E-box binding homeobox 1)
- HSP90B2P (heat shock protein 90 beta family member 2, pseudogene)
- BRPF1 (bromodomain and PHD finger containing 1)
- PLA2G6 (phospholipase A2 group VI)
- PRKRA (protein activator of interferon induced protein kinase EIF2AK2)
- LIN7A (lin-7 cell polarity scaffold A)
- BMS1 (BMS1 ribosome biogenesis factor)
- ZBTB18 (zinc finger and BTB domain containing 18)
- FBXO7 (F-box protein 7)
- SNX10 (sorting nexin 10)
- PANK1 (pantothenate kinase 1)
- IFT122 (intraflagellar transport 122)
- VARS2 (valyl-tRNA synthetase 2, mitochondrial)
- SPG16 (spastic paraplegia 16 (complicated, X-linked recessive))
- ENOPH1 (enolase-phosphatase 1)
- PINK1 (PTEN induced kinase 1)
- PANK2 (pantothenate kinase 2)
- ASRGL1 (asparaginase and isoaspartyl peptidase 1)
- PIGO (phosphatidylinositol glycan anchor biosynthesis class O)
- SFXN1 (sideroflexin 1)
- C12orf57 (chromosome 12 open reading frame 57)
- ARL14EP (ARF like GTPase 14 effector protein)

Disease: Hypoplasia of corpus callosum
UMLS: C0344482
